Organism: Homo sapiens
Source: Enrichr library DisGeNET
Set type: genes associated with a disease
Resource: https://www.disgenet.org

Genes (10):
AIP CYP11A1 CYP11B1 CYP17A1 HSD3B2 MC2R MRAP NR3C1 POR USP8

Set: Increased circulating ACTH level
